Set: T CELL
Species: Homo sapiens
Database: SignatureDB (Staudt laboratory)

Genes (15):
CD2, CD247, CD3D, CD3E, CD3G, CD5, CD6, CTLA4, FYB1, LAT, PRSS1, SH2D1A, THPO, TRA, ZAP70
